Cardiomyocyte, Fetal heart
Homo sapiens, CellMarker 2.0

Cell Ontology: CL:0000746
Papers: Association of Human iPSC Gene Signatures and X Chromosome Dosage with Two Distinct Cardiac Differentiation Trajectories. Stem cell reports 2019 (PMID 31668852) | Human embryoid bodies as a novel system for genomic studies of functionally diverse cell types. eLife 2022 (PMID 35142607)
Tissue: Fetal heart
Condition: normal

Marker genes (5):
- MEF2C (myocyte enhancer factor 2C): experiment (PMID 31668852)
- MYL4 (myosin light chain 4): experiment (PMID 35142607)
- MYL7 (myosin light chain 7): experiment (PMID 35142607)
- NKX2-5 (NK2 homeobox 5): experiment (PMID 31668852)
- TNNT2 (troponin T2, cardiac type): experiment (PMID 31668852, 35142607)
